Gene list: Abortive elongation of HIV-1 transcript in the absence of Tat
Species: Homo sapiens
Database: Harmonizome dataset Reactome Pathways
Link: http://www.reactome.org/PathwayBrowser/#/R-HSA-167242
Set type: pathway
Association: protein-pathway associations from curated pathways
Measurement: association by literature curation

Genes (23):
- CTDP1 (CTD phosphatase 1)
- GTF2F1 (general transcription factor IIF subunit 1)
- GTF2F2 (general transcription factor IIF subunit 2)
- NCBP1 (nuclear cap binding protein subunit 1)
- NCBP2 (nuclear cap binding protein subunit 2)
- NELFA (negative elongation factor complex member A)
- NELFB (negative elongation factor complex member B)
- NELFCD (negative elongation factor complex member C/D)
- NELFE (negative elongation factor complex member E)
- POLR2A (RNA polymerase II subunit A)
- POLR2B (RNA polymerase II subunit B)
- POLR2C (RNA polymerase II subunit C)
- POLR2D (RNA polymerase II subunit D)
- POLR2E (RNA polymerase II, I and III subunit E)
- POLR2F (RNA polymerase II, I and III subunit F)
- POLR2G (RNA polymerase II subunit G)
- POLR2H (RNA polymerase II, I and III subunit H)
- POLR2I (RNA polymerase II subunit I)
- POLR2J (RNA polymerase II subunit J)
- POLR2K (RNA polymerase II, I and III subunit K)
- POLR2L (RNA polymerase II, I and III subunit L)
- SUPT4H1 (SPT4 homolog, DSIF elongation factor subunit)
- SUPT5H (SPT5 homolog, DSIF elongation factor subunit)
